Organism: Mus musculus
Source: miEAA, GO Annotations indirect mature

microRNAs (1):
mmu-miR-320-3p

microRNA set: U2AF complex (GO:0089701)
